# BNC2 (basonuclin zinc finger protein 2)

Organism: Homo sapiens
Source: ChEA3 tissue library, adipose
Content: genes co-expressed with the factor in samples of this tissue

Co-expressed genes (300):
TRPM7 DST DYNC2H1 CPLANE1 AHNAK2 ZNF516 TEX10 S1PR2 REV3L ZBED6 ZNF81 DOCK7 NF1 TP53BP1 TRIO ERCC6L2 POFUT3 RASSF8 PCNX4 DNAJC13 PPP2R3A DPYSL2 ATP8B2 ZBTB38 CD109
AC063976.7 PUS7L KLHL11 VPS13B TOR1AIP2 PDGFRA COLEC12 ZNF623 SLC35F5 PRKDC KDM5A PRDM5 KIAA0586 MDN1 MAP1A MSH6 EPG5 PCDHGB8P MTAP ZSCAN23 NEK10 OTULIN DCDC2B BIRC6 RAD51B
TFPI DLG5 BTBD7 RLIM CSMD2 ZNF407 TOGARAM1 DNAJC16 UTP20 POLR3A CCDC6 RP11-792A8.3 MTCL1 ALMS1 PCDHGA8 HMCN1 PCDHGB9P YEATS2 SPG11 TNKS ZDBF2 ZNF236 GOLGA3 PTPN14 CYP20A1
ZNF286A PLEKHA5 TCP11L1 CBX5 RBM12 ZZZ3 PTGIS NAV3 KIAA0825 ANKRD28 ZC3H12C RIMKLBP2 MYO1E N4BP2 SLC7A14 PTPN13 RP11-21M7.2 ZNF484 ZMYM4 AFF4 TCF20 DPP4 ANKRD50 KDM5B SEC31A
FOXK1 HEATR1 PRKCE HDLBP CDK12 USP46 TMPPE ZNF486 TMEM92 GMPS AC016549.1 SMCR8 GLIS3 INSYN2A RALGAPA1P1 ZNF555 SPICE1 DNM1P47 CHP2 CTD-2339M3.1 ZC3HAV1L ANKRD17 FBXL2 DPY19L3 PRXL2C
MBD5 FNDC3B SETX B3GALNT2 TBC1D19 RP11-5N19.3 PTPRG INVS QSER1 CC2D2A PCDHGA6 AC004945.1 BEND6 ZHX3 SH3PXD2B ANGPTL3 TUT7 BCAS4 ARMC9 ERCC6 SEMA5A HUWE1 ATM CPT1C DYNC1H1
RP11-317B17.4 SLC25A39P1 KLF12 RBFOX2 BACH1 SFT2D2 HYCC1 ZNF283 EIF2AK4 SLC9A7 MYOF PSD3 ASZ1 ZFHX4 ADAMTSL1 CCDC142 GIGYF2 GPSM2 ALG11 PYGO1 PARD3 FAM20A FNDC3A DSEL DENND2C
CACNA1C EVC2 SOCS5 NPAT ZFYVE26 UTP25 SDCCAG8 SACS RP11-648L3.1 MED13 TAS2R19 DHX8 SPECC1L TRIM2 IFT80 RP1-76C18.1 SRD5A1 VIRMA ZNF543 ZNF805 CHML VCAN ZNF250 CEP350 ZNF280C
SLC30A4 COL6A3 FBN1 TENT5A UGGT2 UBE3D TUT4 DPY19L2P2 DDX18P1 H1-4 ZNF8-ERVK3-1 EVC PCDHGA5 KIDINS220 SYNJ2 PCDHGA11 USP9X PPIP5K2 CLASP1 PKNOX1 RP3-355L5.3 NAV2 ZNF609 RP11-454F8.2 NOTCH2
MCPH1 HERC2 PCDHGC5 PDE12 PHF3 XYLB FUT8 BDP1 CLDN11 ZNF619 GTF3C4 ZNF526 TBC1D32 RP11-95P9.1 KCNRG DNAH7 DNAJC10 PSMD10P1 STXBP5 PAMR1 TASOR2 CDC42BPA ADAM10 ZCCHC7 WEE1
IL1RAP FCF1P5 SBNO1 ZNF772 CASTOR2 RP11-506H20.2 FRAS1 MED17 ABL2 LIN54 CHD6 DNAH14 LSM1P1 CSTPP1 C17orf78 ZNF782 PEAK1 KCNJ14 TAS2R31 SPC24 ADGRD2 PCDHGB3 DOCK1 FAM227A TCAF2
CAMK2D SLC4A7 TCF12 PRKCA PHLPP2 WDFY3 RP11-3K24.3 NCOA3 BLTP3B FAT4 PPFIBP1 ARSG ZNF451 SLC60A2 ENPP7P12 MYO1B TNFRSF19 BORCS5 MAPK6P3 MTR TBX18 HECTD1 LPAR1 IFT81 CNKSR3
